Organism: Homo sapiens
Source: Enrichr library Rummagene signatures
Set type: gene sets mined from supplementary tables of open-access papers
Resource: https://rummagene.com/

Labelled up (28):
ANXA3, ARG2, CCR3, CCR6, CCR9, CLU, CXCL10, CXCL11, GUCY1B1, IFNG, IL12B, IL15, IL17A, IL2, IL21, IL23A, IL4, IL6, KRT19, LCN2, MPO, OLFM4, REL, SH2B3, TAGAP,
TBX21, TNFAIP3, TNFRSF9

Gene set: PMC7011060-GHFBB-12-S108.nxml--Up In Both Source
Study: PMC7011060
